Disease: distal arthrogryposis type 2B
Species: Xenopus tropicalis
Database: Alliance of Genome Resources disease annotations
Description: A distal arthrogryposis characterized by contractures of the distal joints of the limbs, triangular face, downslanting palpebral fissures, small mouth, and high arched palate.
Identifier: DOID:0111599
Synonyms: arthrogryposis multiplex congenita, type 2B; DA2B; distal arthrogryposis multiplex congenita, type 2B; distal arthrogryposis multiplex congenita type II, with craniofacial abnormalities; Freeman-Sheldon syndrome variant; FSSV
Parent terms: is a Distal Arthrogryposis Type 2
Child terms with annotated genes: distal arthrogryposis type 2B1 (1); distal arthrogryposis type 2B2 (1); distal arthrogryposis type 2B3 (16)
Evidence codes: IEA electronic annotation

Associated genes (3):
- LOC100495065 (myosin-3): implicated via orthology, IEA based on MYH3 (Hsa)
- tnnt3 (troponin T3, fast skeletal type): implicated via orthology, IEA based on TNNT3 (Hsa)
- tpm2 (tropomyosin 2): implicated via orthology, IEA based on TPM2 (Hsa)

Further genes annotated to more specific terms (16):
LOC100485637, LOC100493121, LOC100495212, LOC100495802, LOC100495968, LOC101730386, myh13, myh15, myh2, myh3, myh4, myh4l, myh7b, myh7l, myh8, tnni2
